Carbendazim
Homo sapiens, DSigDB

Evidence: PubChem bioassay activity

Targets (6):
- VDR (vitamin D receptor)
- NFE2L2 (NFE2 like bZIP transcription factor 2): Potency 61.1306 uM
- AHR (aryl hydrocarbon receptor): AhR Potency (uM) 21.6899 uM; AhR Potency (uM) 22.3233 uM; Potency 24.3365 uM
- NR1H4 (nuclear receptor subfamily 1 group H member 4)
- TDP1 (tyrosyl-DNA phosphodiesterase 1): Potency 5.8048 uM; Potency 6.5131 uM
- PPARG (peroxisome proliferator activated receptor gamma)
